Organism: Homo sapiens
Source: Enrichr library GO Molecular Function 2026
Set type: genes annotated to a Gene Ontology molecular function
Resource: http://www.geneontology.org/

Genes (9):
- ITPKA (inositol-trisphosphate 3-kinase A)
- IP6K1 (inositol hexakisphosphate kinase 1)
- PPIP5K1 (diphosphoinositol pentakisphosphate kinase 1)
- IP6K2 (inositol hexakisphosphate kinase 2)
- ITPKC (inositol-trisphosphate 3-kinase C)
- ITPKB (inositol-trisphosphate 3-kinase B)
- IPMK (inositol polyphosphate multikinase)
- IP6K3 (inositol hexakisphosphate kinase 3)
- PPIP5K2 (diphosphoinositol pentakisphosphate kinase 2)

Gene list: Inositol Phosphate Kinase Activity (GO:0180030)
